GO term: barbed-end actin filament capping
Species: Xenopus tropicalis
Database: Gene Ontology annotations
Description: The binding of a protein or protein complex to the barbed (or plus) end of an actin filament, thus preventing the addition, exchange or removal of further actin subunits.
Identifier: GO:0051016
Synonyms: barbed-end actin capping activity; barbed-end F-actin capping activity; plus-end actin filament capping activity; plus-end F-actin capping activity
Parent terms: is a actin filament capping
Aspect: biological process
Evidence codes: IBA biological aspect of ancestor; IEA electronic annotation

Genes annotated directly: acts upstream of or within, IEA | involved in, IBA (4):
- capza1 (capping actin protein of muscle Z-line subunit alpha 1)
- capza2 (capping actin protein of muscle Z-line subunit alpha 2)
- capzb (capping actin protein of muscle Z-line subunit beta)
- gsn (gelsolin)

Genes annotated directly: involved in, IBA (13):
- add1 (adducin 1)
- add2 (adducin 2)
- add3 (adducin 3)
- avil (advillin)
- capg (capping protein (actin filament), gelsolin-like)
- flii (FLII actin remodeling protein)
- LOC100496020 (adseverin)
- scin (scinderin)
- svil (supervillin)
- twf1 (twinfilin actin binding protein 1)
- twf2 (twinfilin actin binding protein 2)
- vil1 (villin 1)
- vill (villin like)
